magnesium:sodium antiporter activity
Gallus gallus, Gene Ontology annotations

Catalysis of the reaction: Na+(in) + Mg2+(out) = Na+(out) + Mg2+(in).

Identifier: GO:0061768
Parent terms: is a sodium ion transmembrane transporter activity; is a magnesium ion transmembrane transporter activity; is a metal cation:monoatomic cation antiporter activity
Aspect: molecular function
Evidence codes: IEA electronic annotation

Genes annotated directly (2):
- SLC41A1 (solute carrier family 41 member 1): enables, IEA
- SLC41A3 (solute carrier family 41 member 3): enables, IEA
